Organism: Homo sapiens
Source: Enrichr library OMIM Disease
Set type: genes associated with a disease
Resource: http://www.omim.org/downloads

Genes (11):
FGG THBD PROS1 SERPINE1 SERPIND1 PLG FGB PROC F5 HRG PLAT

Gene list: thrombophilia
